Phenotype: abnormal spore morphology
Species: Schizosaccharomyces pombe
Database: PomBase single-locus phenotype annotations
Description: A cell phenotype characterized by altered spore morphology, i.e. the size, shape, or structure of the spore is abnormal.
Identifier: FYPO:0000348
Parent terms: is a abnormal cell morphology
Child terms with annotated genes: inviable spore with abnormal morphology (12); small spores (11); swollen spore (5); abnormal spore shape (10)

Genes whose perturbation gives this phenotype (27):
- mug174 (coilin Mug174): mug174delta (deletion, microscopy) PMID:16303567
- atg1802 (phosphatidylinositol-3,5-bisphosphate binding protein Atg1802): atg1802delta (deletion, microscopy) PMID:16303567
- cbp1 (ARS-binding protein Cbp1): cbp1delta (deletion, microscopy) PMID:9024682
- atg101 (protein Atg101): atg101delta (deletion, microscopy) PMID:16303567
- dri1 (RNA-binding protein involved in heterochromatin assembly Dri1): dri1delta (deletion, sexual sporulation assay) PMID:25375137
- ypt7 (GTPase Ypt7): ypt7delta (deletion, microscopy) PMID:15300681
- mmc1 (protein Mmc1): mmc1delta (deletion, microscopy) PMID:16303567
- mug146 (protein mug46): mug146delta (deletion, microscopy) PMID:16303567
- erf2 (palmitoyltransferase Erf2): erf2delta (deletion, microscopy) PMID:16303567
- ubx3 (UBX domain-containing protein Ubx3): ubx3delta (deletion, microscopy) PMID:16303567
- mug97 (protein mug97): mug97delta (deletion, microscopy) PMID:16303567
- spo5 (meiotic RNA-binding protein 1): spo5delta (deletion, sexual sporulation assay) PMID:25375137
- ask1 (DASH complex subunit Ask1): ask1delta (deletion, microscopy) PMID:16303567
- atg2 (autophagy-associated protein Atg2): atg2delta (deletion, microscopy) PMID:16303567
- mug184 (protein mug184): mug184delta (deletion, microscopy) PMID:16303567
- crp79 (poly(A)-binding protein Crp79): crp79delta (deletion, sexual sporulation assay) PMID:25375137; crp79delta (deletion, microscopy) PMID:20531409
- sey1 (GTP-binding protein Sey1): sey1delta (deletion, microscopy) PMID:36650056
- rik1 (CLRC ubiquitin ligase complex WD repeat protein Rik1): rik1delta (deletion, microscopy) PMID:15197176
- cdc17 (ATP-dependent DNA replication ligase Cdc17): cdc17-K42 (amino_acid_mutation, Not assayed or wild type, microscopy) PMID:10888871
- mug28 (RNA-binding protein Mug28, implicated in mRNA processing): mug28delta (deletion, sexual sporulation assay) PMID:25375137
- rec8 (meiotic cohesin complex kleisin subunit Rec8): rec8-110 (unknown, Not assayed or wild type, microscopy) PMID:8536990
- tht1 (nuclear membrane protein Tht1): tht1delta (deletion, microscopy) PMID:36650056
- akr1 (palmitoyltransferase Akr1): akr1delta (deletion, microscopy) PMID:36650056
- mug57 (protein mug57): mug57delta (deletion, microscopy) PMID:16303567
- mug117 (protein mug117): mug117delta (deletion, microscopy) PMID:16303567
- rec7 (meiotic recombination protein Rec7): rec7delta (deletion, microscopy) PMID:11156975
- mpf1 (meiotic PUF family protein 1): mpf1delta (deletion, sexual sporulation assay) PMID:25375137

Further genes annotated to more specific terms (27):
- arc5 (ARP2/3 actin-organizing complex subunit Arc5)
- arp3 (ARP2/3 actin-organizing complex actin-related protein subunit Arp3)
- bgs2 (spore wall 1,3-beta-glucan synthase catalytic subunit Bgs2)
- cdc2 (cyclin-dependent protein kinase Cdk1/Cdc2)
- eme1 (Holliday junction resolvase subunit Eme1)
- mei3 (meiosis inducing protein Mei3;protein Mei3)
- meu14 (sporulation specific PIL domain protein Meu14)
- mge1 (GrpE domain-containing chaperone mge1)
- mug27 (protein kinase Mug27/Slk1)
- mus81 (Holliday junction resolvase subunit Mus81)
- nda2 (tubulin alpha 1)
- pik3 (phosphatidylinositol 3-kinase Pik3)
- pom2 (DYRK family protein kinase Pom2)
- psy1 (plasma membrane SNARE Psy1)
- sde2 (splicing regulator Sde2)
- sid2 (serine/threonine protein kinase (NDR family) Sid2)
- spo3 (sporulation protein Spo3)
- sst2 (AMSH-like ubiquitin-specific protease)
- sst4 (ESCRT 0 complex subunit sst4)
- sst6 (ESCRT I complex subunit Vps23)
- syb1 (synaptobrevin family receptor)
- taz1 (telomere length regulator)
- vps17 (retromer complex subunit Vps17)
- vps20 (ESCRT-III subunit protein VPS20)
- vps28 (ESCRT-I subunit protein VPS28)
- vps5 (retromer complex subunit Vps5)
- wtf13 (wtf meiotic drive antidote Wtf13;wtf meiotic drive poison Wtf13)
